Organism: Homo sapiens
Source: miEAA, NPInter precursor

microRNAs (2):
- hsa-mir-99b
- hsa-mir-320a

microRNA set: IGF2BP1
